Gene list: Kyasanur Forest disease virus C
Species: Homo sapiens
Database: Enrichr library Virus-Host PPI P-HIPSTer 2020
Set type: human proteins that interact, or are predicted to interact, with a virus or viral protein
Resource: http://phipster.org/

Genes (32):
- ARGFX (arginine-fifty homeobox)
- MSN (moesin)
- CDK2 (cyclin dependent kinase 2)
- BSX (brain specific homeobox)
- APP (amyloid beta precursor protein)
- YWHAG (tyrosine 3-monooxygenase/tryptophan 5-monooxygenase activation protein gamma)
- CUL1 (cullin 1)
- ARL11 (ARF like GTPase 11)
- SNX1 (sorting nexin 1)
- TUBA1A (tubulin alpha 1a)
- HSPA4 (heat shock protein family A (Hsp70) member 4)
- NANOG (Nanog homeobox)
- YWHAB (tyrosine 3-monooxygenase/tryptophan 5-monooxygenase activation protein beta)
- ARF6 (ARF GTPase 6)
- ESR1 (estrogen receptor 1)
- YWHAZ (tyrosine 3-monooxygenase/tryptophan 5-monooxygenase activation protein zeta)
- YWHAH (tyrosine 3-monooxygenase/tryptophan 5-monooxygenase activation protein eta)
- CDX1 (caudal type homeobox 1)
- SFN (stratifin)
- PSMD1 (proteasome 26S subunit, non-ATPase 1)
- ARFIP2 (ARF interacting protein 2)
- NOBOX (NOBOX oogenesis homeobox)
- STAT3 (signal transducer and activator of transcription 3)
- CTNNB1 (catenin beta 1)
- TNNI1 (troponin I1, slow skeletal type)
- YWHAQ (tyrosine 3-monooxygenase/tryptophan 5-monooxygenase activation protein theta)
- NBR1 (NBR1 autophagy cargo receptor)
- YWHAE (tyrosine 3-monooxygenase/tryptophan 5-monooxygenase activation protein epsilon)
- ARHGAP39 (Rho GTPase activating protein 39)
- ARL13A (ARF like GTPase 13A)
- BAG3 (BAG cochaperone 3)
- SF3A1 (splicing factor 3a subunit 1)
